MOLM13-haematopoietic and lymphoid tissue
Homo sapiens, Enrichr library Achilles fitness

Set type: genes whose shRNA knockdown changes the fitness of a cancer cell line more than in other lines
Resource: http://www.broadinstitute.org/achilles

Fitness increased (88):
ABLIM3, ABR, ADD1, ADPRM, ARHGAP39, ARHGEF19, ARHGEF25, ARPC4, ATP5F1A, C11orf24, CASP8AP2, CHEK2, CLEC3B, COPE, CSF1, CTRL, CYP11A1, DNAJA3, EIF2B2, EIF2B3, EIF2B4, EIF2B5, EIF3E, ELAVL1, EN2,
EPX, ESCO1, EXOSC4, FBXL20, GLYR1, GNS, GPR143, GPX3, HAUS1, HNRNPM, HSPA8, HTT, IGFBP5, IQGAP2, ITGAV, LDLRAP1, LYVE1, MAP4K2, MELK, NCOA4, NDUFA10, NDUFB4, NDUFB9, NDUFS1, NDUFS7,
NFIC, NKX2-5, NONO, NT5C3A, NUP54, OGT, OSTM1, PACSIN1, POLR2H, POU5F1, POU5F1B, PPP1R12A, PRG3, RAB34, RFX1, RING1, RNF17, SEC24D, SGCE, SHOX, SLC34A3, SLC35B1, STK32A, TAS2R5, TEX30,
TGFB1, THNSL1, TMEM209, TP53, TRAFD1, TRIM68, USP34, WARS1, ZNF124, ZNF41, ZNF521, ZNF84, ZSCAN26

Fitness decreased (198):
ADAM21 ADAMTS1 ADAMTS13 ADAMTS18 ADCY7 AGAP2 AKIP1 AMELX ANTXR2 ANXA4 AP3B1 APBB1 ARF5 ARHGDIG ATF4 BRWD1 CACNA2D1 CBLL2 CCND3 CCT5 CD248 CD274 CDK13 CLPB CLSTN2
CLTA CLXN CNNM4 CNOT7 CNTFR CPA6 CST3 CTNNBL1 CYP24A1 CYP51A1 DCP1A DDHD2 DDX52 DDX6 DEPP1 DGCR2 DRD2 ECI2 EFNA2 EHMT1 EIF5AL1 EIF6 ENSA FBH1 FCRLA
FKBP9 FKBP9P1 FLCN FLT3 GABRB3 GAK GATA6 GLRX2 GNPTAB GRIA2 GTF3A HDAC8 HLA-DQA1 HNF4G HNRNPH3 HNRNPL HSDL2 HTR2B HYLS1 INMT ITGA9 JMJD1C KCNIP4 KDM2A KDM3B
KRR1 LAPTM4A LDHB LPAR3 MDM4 MED1 METTL14 MKRN3 MMP13 MS4A2 MS4A8 MTCH2 MTHFD1 MTREX MYB MYCN MYL12A MYL12B NCLN NCOR1 NFRKB NHLH2 NSMCE1 NUMA1 OGFR
OR1B1 OR1N2 OR2G3 PAPPA PARP10 PDCD1 PDCL PDE7B PDIK1L PIGK PIK3R1 PITPNM1 PLA2G2A PLPP1 PLPP4 PLSCR4 POLDIP3 POLR1F PPP4R1 PRDM1 PRDX6 PSIP1 PSMB6 PSMC4 PSMC5
PSME1 PTGES3 PTPN11 PURA RAB15 RAB5B RAB6B RAP2C RASA2 RBBP4 RGS4 RHAG RHOA RIPK1 RLF RNF145 RNF19B RNF217 RPS25 RYR1 RYR2 S100A10 SACS SBNO1 SCNN1G
SEC22C SHPRH SLC30A7 SLC35E2B SLC37A1 SMPD1 SMPDL3A SNRPF SOS1 SPI1 SRRT ST8SIA2 STAT5B STEAP3 STRN4 SUB1 TARDBP TCF3 TFPI TFRC THADA TIPRL TMPO TMPRSS13 TRAIP
TRIM24 TRIM27 TRIM60 TRPM3 TTLL1 TWNK UBE2F-SCLY UBE2J2 UBE3A UBL3 UTP4 WDR83 ZCCHC13 ZEB2 ZMIZ1 ZNF100 ZNF20 ZNF208 ZNF560 ZNF568 ZNF579 ZNF625-ZNF20 ZNF663P
